# hemopoiesis (GO:0030097)

Organism: Homo sapiens
Source: miEAA, GO Annotations indirect mature

microRNAs (924):
hsa-let-7a-5p, hsa-let-7b-5p, hsa-let-7c-3p, hsa-let-7c-5p, hsa-let-7d-5p, hsa-let-7e-5p, hsa-let-7f-5p, hsa-let-7g-5p, hsa-let-7i-5p, hsa-miR-1-3p, hsa-miR-100-3p, hsa-miR-101-3p, hsa-miR-103a-2-5p, hsa-miR-103a-3p, hsa-miR-106a-5p, hsa-miR-106b-3p, hsa-miR-106b-5p, hsa-miR-107, hsa-miR-10a-5p, hsa-miR-10b-3p, hsa-miR-10b-5p, hsa-miR-1179, hsa-miR-1180-3p, hsa-miR-1207-5p, hsa-miR-1208,
hsa-miR-122-5p, hsa-miR-1224-3p, hsa-miR-1225-3p, hsa-miR-1226-5p, hsa-miR-1228-3p, hsa-miR-1231, hsa-miR-1233-3p, hsa-miR-1234-3p, hsa-miR-1237-3p, hsa-miR-1237-5p, hsa-miR-124-3p, hsa-miR-1245a, hsa-miR-1245b-5p, hsa-miR-1248, hsa-miR-1249-5p, hsa-miR-1252-5p, hsa-miR-1253, hsa-miR-1256, hsa-miR-125a-3p, hsa-miR-125a-5p, hsa-miR-125b-2-3p, hsa-miR-125b-5p, hsa-miR-126-5p, hsa-miR-1260a, hsa-miR-1260b,
hsa-miR-1262, hsa-miR-1266-3p, hsa-miR-1271-5p, hsa-miR-1277-5p, hsa-miR-128-1-5p, hsa-miR-128-3p, hsa-miR-1282, hsa-miR-1283, hsa-miR-1285-3p, hsa-miR-1286, hsa-miR-1296-3p, hsa-miR-1304-3p, hsa-miR-1305, hsa-miR-1306-5p, hsa-miR-1307-3p, hsa-miR-130a-3p, hsa-miR-130b-3p, hsa-miR-130b-5p, hsa-miR-132-3p, hsa-miR-133a-5p, hsa-miR-133b, hsa-miR-134-5p, hsa-miR-1343-3p, hsa-miR-135a-5p, hsa-miR-135b-5p,
hsa-miR-137-3p, hsa-miR-140-3p, hsa-miR-140-5p, hsa-miR-141-3p, hsa-miR-141-5p, hsa-miR-142-3p, hsa-miR-142-5p, hsa-miR-143-3p, hsa-miR-143-5p, hsa-miR-144-3p, hsa-miR-144-5p, hsa-miR-145-3p, hsa-miR-145-5p, hsa-miR-1468-3p, hsa-miR-146a-5p, hsa-miR-146b-3p, hsa-miR-146b-5p, hsa-miR-1470, hsa-miR-148a-3p, hsa-miR-148a-5p, hsa-miR-148b-3p, hsa-miR-149-3p, hsa-miR-150-3p, hsa-miR-150-5p, hsa-miR-152-3p,
hsa-miR-152-5p, hsa-miR-153-3p, hsa-miR-153-5p, hsa-miR-1538, hsa-miR-155-5p, hsa-miR-15a-3p, hsa-miR-15a-5p, hsa-miR-15b-3p, hsa-miR-15b-5p, hsa-miR-16-2-3p, hsa-miR-16-5p, hsa-miR-17-5p, hsa-miR-181a-5p, hsa-miR-181b-2-3p, hsa-miR-181b-3p, hsa-miR-181b-5p, hsa-miR-181c-5p, hsa-miR-181d-5p, hsa-miR-182-5p, hsa-miR-1827, hsa-miR-183-5p, hsa-miR-184, hsa-miR-185-3p, hsa-miR-186-3p, hsa-miR-186-5p,
hsa-miR-18a-3p, hsa-miR-18a-5p, hsa-miR-1908-5p, hsa-miR-1909-3p, hsa-miR-190a-3p, hsa-miR-190a-5p, hsa-miR-190b-5p, hsa-miR-191-5p, hsa-miR-1910-3p, hsa-miR-1910-5p, hsa-miR-1913, hsa-miR-192-3p, hsa-miR-192-5p, hsa-miR-193a-3p, hsa-miR-193b-3p, hsa-miR-194-3p, hsa-miR-194-5p, hsa-miR-195-3p, hsa-miR-195-5p, hsa-miR-196a-5p, hsa-miR-196b-5p, hsa-miR-1972, hsa-miR-1976, hsa-miR-198, hsa-miR-199a-5p,
hsa-miR-199b-5p, hsa-miR-19a-3p, hsa-miR-19b-3p, hsa-miR-200a-3p, hsa-miR-200b-3p, hsa-miR-200c-3p, hsa-miR-200c-5p, hsa-miR-202-3p, hsa-miR-203a-3p, hsa-miR-204-5p, hsa-miR-205-3p, hsa-miR-205-5p, hsa-miR-2054, hsa-miR-20a-3p, hsa-miR-20a-5p, hsa-miR-20b-3p, hsa-miR-20b-5p, hsa-miR-21-5p, hsa-miR-210-5p, hsa-miR-211-3p, hsa-miR-2115-3p, hsa-miR-214-3p, hsa-miR-214-5p, hsa-miR-215-5p, hsa-miR-216a-3p,
hsa-miR-216b-5p, hsa-miR-218-2-3p, hsa-miR-218-5p, hsa-miR-219b-3p, hsa-miR-22-3p, hsa-miR-221-3p, hsa-miR-221-5p, hsa-miR-222-3p, hsa-miR-223-3p, hsa-miR-223-5p, hsa-miR-2355-5p, hsa-miR-23a-3p, hsa-miR-23a-5p, hsa-miR-23b-3p, hsa-miR-23b-5p, hsa-miR-24-3p, hsa-miR-2467-3p, hsa-miR-25-3p, hsa-miR-26a-5p, hsa-miR-26b-5p, hsa-miR-27a-3p, hsa-miR-27b-3p, hsa-miR-27b-5p, hsa-miR-296-3p, hsa-miR-299-5p,
hsa-miR-29b-1-5p, hsa-miR-29b-2-5p, hsa-miR-29b-3p, hsa-miR-300, hsa-miR-301a-3p, hsa-miR-301b-3p, hsa-miR-302a-3p, hsa-miR-302b-3p, hsa-miR-302c-3p, hsa-miR-302d-3p, hsa-miR-302e, hsa-miR-302f, hsa-miR-30a-3p, hsa-miR-30a-5p, hsa-miR-30b-5p, hsa-miR-30c-5p, hsa-miR-30d-3p, hsa-miR-30d-5p, hsa-miR-30e-3p, hsa-miR-30e-5p, hsa-miR-3115, hsa-miR-3118, hsa-miR-3120-3p, hsa-miR-3121-3p, hsa-miR-3122,
hsa-miR-3124-3p, hsa-miR-3125, hsa-miR-3126-3p, hsa-miR-3126-5p, hsa-miR-3127-3p, hsa-miR-3130-3p, hsa-miR-3133, hsa-miR-3137, hsa-miR-3138, hsa-miR-3142, hsa-miR-3144-5p, hsa-miR-3145-3p, hsa-miR-3153, hsa-miR-3154, hsa-miR-3157-5p, hsa-miR-3160-3p, hsa-miR-3160-5p, hsa-miR-3162-3p, hsa-miR-3174, hsa-miR-3175, hsa-miR-3179, hsa-miR-3180, hsa-miR-3180-3p, hsa-miR-3180-5p, hsa-miR-3183,
hsa-miR-3184-5p, hsa-miR-3187-3p, hsa-miR-3187-5p, hsa-miR-3189-5p, hsa-miR-3190-5p, hsa-miR-3191-3p, hsa-miR-3196, hsa-miR-3199, hsa-miR-32-3p, hsa-miR-32-5p, hsa-miR-3202, hsa-miR-320a-3p, hsa-miR-320b, hsa-miR-320c, hsa-miR-320d, hsa-miR-323b-5p, hsa-miR-324-3p, hsa-miR-324-5p, hsa-miR-326, hsa-miR-330-3p, hsa-miR-331-5p, hsa-miR-335-3p, hsa-miR-335-5p, hsa-miR-338-3p, hsa-miR-338-5p,
hsa-miR-33a-3p, hsa-miR-33a-5p, hsa-miR-33b-5p, hsa-miR-340-3p, hsa-miR-340-5p, hsa-miR-342-3p, hsa-miR-345-3p, hsa-miR-346, hsa-miR-34a-5p, hsa-miR-34b-3p, hsa-miR-34c-3p, hsa-miR-34c-5p, hsa-miR-3606-3p, hsa-miR-3609, hsa-miR-361-3p, hsa-miR-3612, hsa-miR-3613-3p, hsa-miR-3616-3p, hsa-miR-3619-3p, hsa-miR-3622a-3p, hsa-miR-3622b-3p, hsa-miR-3622b-5p, hsa-miR-363-3p, hsa-miR-363-5p, hsa-miR-3650,
hsa-miR-3652, hsa-miR-3658, hsa-miR-365a-5p, hsa-miR-365b-5p, hsa-miR-3660, hsa-miR-3661, hsa-miR-3665, hsa-miR-3667-3p, hsa-miR-367-3p, hsa-miR-3674, hsa-miR-3679-3p, hsa-miR-3681-3p, hsa-miR-3682-3p, hsa-miR-3689a-5p, hsa-miR-3689b-5p, hsa-miR-3689d, hsa-miR-3689e, hsa-miR-3689f, hsa-miR-3690, hsa-miR-371a-5p, hsa-miR-371b-5p, hsa-miR-372-3p, hsa-miR-372-5p, hsa-miR-373-3p, hsa-miR-373-5p,
hsa-miR-375-3p, hsa-miR-376a-3p, hsa-miR-376a-5p, hsa-miR-376b-3p, hsa-miR-376c-3p, hsa-miR-377-3p, hsa-miR-377-5p, hsa-miR-378a-3p, hsa-miR-378a-5p, hsa-miR-378b, hsa-miR-378c, hsa-miR-378d, hsa-miR-378e, hsa-miR-378f, hsa-miR-378h, hsa-miR-378i, hsa-miR-379-3p, hsa-miR-380-3p, hsa-miR-3908, hsa-miR-3911, hsa-miR-3912-5p, hsa-miR-3915, hsa-miR-3916, hsa-miR-3922-5p, hsa-miR-3924,
hsa-miR-3925-3p, hsa-miR-3927-3p, hsa-miR-3928-3p, hsa-miR-3934-5p, hsa-miR-3942-3p, hsa-miR-3942-5p, hsa-miR-3960, hsa-miR-3973, hsa-miR-3974, hsa-miR-409-3p, hsa-miR-410-3p, hsa-miR-410-5p, hsa-miR-411-3p, hsa-miR-421, hsa-miR-422a, hsa-miR-423-5p, hsa-miR-424-5p, hsa-miR-4252, hsa-miR-4256, hsa-miR-4257, hsa-miR-4263, hsa-miR-4269, hsa-miR-4270, hsa-miR-4271, hsa-miR-4274,
hsa-miR-4275, hsa-miR-4277, hsa-miR-4282, hsa-miR-4284, hsa-miR-4285, hsa-miR-4286, hsa-miR-4287, hsa-miR-4288, hsa-miR-429, hsa-miR-4292, hsa-miR-4295, hsa-miR-4305, hsa-miR-4307, hsa-miR-4308, hsa-miR-4310, hsa-miR-4311, hsa-miR-4319, hsa-miR-432-3p, hsa-miR-432-5p, hsa-miR-4325, hsa-miR-433-3p, hsa-miR-4330, hsa-miR-4420, hsa-miR-4421, hsa-miR-4428,
hsa-miR-4429, hsa-miR-4430, hsa-miR-4433a-3p, hsa-miR-4433a-5p, hsa-miR-4433b-5p, hsa-miR-4435, hsa-miR-4436a, hsa-miR-4436b-5p, hsa-miR-4441, hsa-miR-4446-5p, hsa-miR-4451, hsa-miR-4456, hsa-miR-4458, hsa-miR-4467, hsa-miR-4469, hsa-miR-4470, hsa-miR-4474-3p, hsa-miR-4476, hsa-miR-448, hsa-miR-4480, hsa-miR-4487, hsa-miR-4488, hsa-miR-4490, hsa-miR-4493, hsa-miR-4494,
hsa-miR-4495, hsa-miR-4496, hsa-miR-4497, hsa-miR-4499, hsa-miR-449a, hsa-miR-449b-3p, hsa-miR-449b-5p, hsa-miR-449c-3p, hsa-miR-4500, hsa-miR-4504, hsa-miR-4505, hsa-miR-4509, hsa-miR-450b-3p, hsa-miR-4510, hsa-miR-452-3p, hsa-miR-452-5p, hsa-miR-4524a-3p, hsa-miR-4524b-3p, hsa-miR-4526, hsa-miR-4530, hsa-miR-4533, hsa-miR-455-3p, hsa-miR-4634, hsa-miR-4635, hsa-miR-4638-5p,
hsa-miR-4639-3p, hsa-miR-4639-5p, hsa-miR-4640-5p, hsa-miR-4642, hsa-miR-4645-3p, hsa-miR-4645-5p, hsa-miR-4650-5p, hsa-miR-4652-5p, hsa-miR-4659a-3p, hsa-miR-4659b-3p, hsa-miR-4666a-3p, hsa-miR-4667-3p, hsa-miR-4668-3p, hsa-miR-4668-5p, hsa-miR-4670-3p, hsa-miR-4673, hsa-miR-4683, hsa-miR-4685-3p, hsa-miR-4688, hsa-miR-4690-3p, hsa-miR-4691-3p, hsa-miR-4691-5p, hsa-miR-4694-3p, hsa-miR-4695-5p, hsa-miR-4697-5p,
hsa-miR-4698, hsa-miR-4699-3p, hsa-miR-4701-3p, hsa-miR-4701-5p, hsa-miR-4703-5p, hsa-miR-4704-3p, hsa-miR-4706, hsa-miR-4708-5p, hsa-miR-4710, hsa-miR-4712-5p, hsa-miR-4713-3p, hsa-miR-4714-3p, hsa-miR-4716-3p, hsa-miR-4717-3p, hsa-miR-4718, hsa-miR-4719, hsa-miR-4721, hsa-miR-4722-5p, hsa-miR-4723-3p, hsa-miR-4723-5p, hsa-miR-4724-3p, hsa-miR-4725-3p, hsa-miR-4726-5p, hsa-miR-4728-5p, hsa-miR-4731-5p,
hsa-miR-4732-3p, hsa-miR-4736, hsa-miR-4742-3p, hsa-miR-4744, hsa-miR-4745-3p, hsa-miR-4747-3p, hsa-miR-4747-5p, hsa-miR-4749-3p, hsa-miR-4749-5p, hsa-miR-4750-3p, hsa-miR-4751, hsa-miR-4753-3p, hsa-miR-4755-3p, hsa-miR-4755-5p, hsa-miR-4757-5p, hsa-miR-4758-3p, hsa-miR-4760-5p, hsa-miR-4761-3p, hsa-miR-4761-5p, hsa-miR-4762-5p, hsa-miR-4763-3p, hsa-miR-4763-5p, hsa-miR-4764-5p, hsa-miR-4768-3p, hsa-miR-4770,
hsa-miR-4772-3p, hsa-miR-4774-5p, hsa-miR-4775, hsa-miR-4776-5p, hsa-miR-4778-3p, hsa-miR-4778-5p, hsa-miR-4780, hsa-miR-4781-5p, hsa-miR-4786-3p, hsa-miR-4786-5p, hsa-miR-4789-3p, hsa-miR-4793-3p, hsa-miR-4796-3p, hsa-miR-4802-3p, hsa-miR-4802-5p, hsa-miR-483-3p, hsa-miR-484, hsa-miR-486-3p, hsa-miR-487b-3p, hsa-miR-488-3p, hsa-miR-494-3p, hsa-miR-494-5p, hsa-miR-495-3p, hsa-miR-497-5p, hsa-miR-499b-5p,
hsa-miR-5000-3p, hsa-miR-5003-3p, hsa-miR-5006-3p, hsa-miR-5009-5p, hsa-miR-500a-3p, hsa-miR-5011-3p, hsa-miR-5011-5p, hsa-miR-503-3p, hsa-miR-503-5p, hsa-miR-505-3p, hsa-miR-505-5p, hsa-miR-507, hsa-miR-508-5p, hsa-miR-5088-3p, hsa-miR-5089-5p, hsa-miR-5093, hsa-miR-510-3p, hsa-miR-5100, hsa-miR-511-3p, hsa-miR-512-5p, hsa-miR-513a-3p, hsa-miR-513a-5p, hsa-miR-513c-3p, hsa-miR-515-5p, hsa-miR-516a-3p,
hsa-miR-516b-3p, hsa-miR-517-5p, hsa-miR-5186, hsa-miR-5189-5p, hsa-miR-5193, hsa-miR-5196-5p, hsa-miR-519a-3p, hsa-miR-519b-3p, hsa-miR-519c-3p, hsa-miR-519d-3p, hsa-miR-519d-5p, hsa-miR-519e-5p, hsa-miR-520a-3p, hsa-miR-520b-3p, hsa-miR-520c-3p, hsa-miR-520d-3p, hsa-miR-520d-5p, hsa-miR-520e-3p, hsa-miR-520f-3p, hsa-miR-520f-5p, hsa-miR-520g-3p, hsa-miR-520h, hsa-miR-524-5p, hsa-miR-526b-3p, hsa-miR-526b-5p,
hsa-miR-532-5p, hsa-miR-541-5p, hsa-miR-543, hsa-miR-544a, hsa-miR-548a-5p, hsa-miR-548ab, hsa-miR-548ac, hsa-miR-548ad-5p, hsa-miR-548ae-3p, hsa-miR-548ae-5p, hsa-miR-548ah-3p, hsa-miR-548ah-5p, hsa-miR-548aj-3p, hsa-miR-548ak, hsa-miR-548am-3p, hsa-miR-548am-5p, hsa-miR-548ap-5p, hsa-miR-548aq-3p, hsa-miR-548aq-5p, hsa-miR-548ar-5p, hsa-miR-548as-5p, hsa-miR-548at-3p, hsa-miR-548at-5p, hsa-miR-548au-5p, hsa-miR-548av-3p,
hsa-miR-548av-5p, hsa-miR-548ay-3p, hsa-miR-548ay-5p, hsa-miR-548az-5p, hsa-miR-548b-5p, hsa-miR-548bb-3p, hsa-miR-548bb-5p, hsa-miR-548c-3p, hsa-miR-548c-5p, hsa-miR-548d-3p, hsa-miR-548d-5p, hsa-miR-548g-3p, hsa-miR-548h-3p, hsa-miR-548h-5p, hsa-miR-548i, hsa-miR-548j-3p, hsa-miR-548j-5p, hsa-miR-548k, hsa-miR-548l, hsa-miR-548m, hsa-miR-548n, hsa-miR-548o-5p, hsa-miR-548s, hsa-miR-548t-5p, hsa-miR-548u,
hsa-miR-548w, hsa-miR-548x-3p, hsa-miR-548y, hsa-miR-548z, hsa-miR-549a-3p, hsa-miR-551b-5p, hsa-miR-555, hsa-miR-557, hsa-miR-558, hsa-miR-5580-3p, hsa-miR-5582-3p, hsa-miR-5582-5p, hsa-miR-5584-3p, hsa-miR-5584-5p, hsa-miR-5589-3p, hsa-miR-5589-5p, hsa-miR-559, hsa-miR-5590-3p, hsa-miR-561-3p, hsa-miR-561-5p, hsa-miR-5681a, hsa-miR-5684, hsa-miR-5685, hsa-miR-5687, hsa-miR-5688,
hsa-miR-5693, hsa-miR-5695, hsa-miR-5696, hsa-miR-5698, hsa-miR-5699-3p, hsa-miR-5699-5p, hsa-miR-570-3p, hsa-miR-5702, hsa-miR-577, hsa-miR-5787, hsa-miR-579-3p, hsa-miR-580-3p, hsa-miR-580-5p, hsa-miR-582-5p, hsa-miR-584-3p, hsa-miR-586, hsa-miR-588, hsa-miR-605-5p, hsa-miR-607, hsa-miR-6072, hsa-miR-6073, hsa-miR-6077, hsa-miR-6079, hsa-miR-6083, hsa-miR-6085,
hsa-miR-6086, hsa-miR-6088, hsa-miR-6089, hsa-miR-612, hsa-miR-6126, hsa-miR-6127, hsa-miR-6129, hsa-miR-6130, hsa-miR-6131, hsa-miR-6132, hsa-miR-6133, hsa-miR-615-3p, hsa-miR-615-5p, hsa-miR-616-5p, hsa-miR-619-3p, hsa-miR-619-5p, hsa-miR-623, hsa-miR-625-5p, hsa-miR-627-5p, hsa-miR-628-3p, hsa-miR-631, hsa-miR-632, hsa-miR-636, hsa-miR-637, hsa-miR-638,
hsa-miR-640, hsa-miR-642a-5p, hsa-miR-6499-3p, hsa-miR-650, hsa-miR-6502-3p, hsa-miR-6504-3p, hsa-miR-6505-5p, hsa-miR-6506-5p, hsa-miR-6509-5p, hsa-miR-651-3p, hsa-miR-6511a-5p, hsa-miR-6511b-5p, hsa-miR-6513-3p, hsa-miR-6515-5p, hsa-miR-6516-5p, hsa-miR-652-3p, hsa-miR-653-3p, hsa-miR-653-5p, hsa-miR-656-3p, hsa-miR-657, hsa-miR-663a, hsa-miR-664a-3p, hsa-miR-664b-3p, hsa-miR-665, hsa-miR-670-5p,
hsa-miR-671-5p, hsa-miR-6715b-5p, hsa-miR-6721-5p, hsa-miR-6722-3p, hsa-miR-6730-5p, hsa-miR-6731-5p, hsa-miR-6732-3p, hsa-miR-6733-5p, hsa-miR-6734-5p, hsa-miR-6736-5p, hsa-miR-6739-5p, hsa-miR-6740-3p, hsa-miR-6741-3p, hsa-miR-6742-3p, hsa-miR-6743-5p, hsa-miR-6744-3p, hsa-miR-6745, hsa-miR-6748-3p, hsa-miR-6749-3p, hsa-miR-675-5p, hsa-miR-6751-5p, hsa-miR-6752-3p, hsa-miR-6752-5p, hsa-miR-6753-3p, hsa-miR-6753-5p,
hsa-miR-6754-5p, hsa-miR-6755-3p, hsa-miR-6756-3p, hsa-miR-6757-3p, hsa-miR-6758-3p, hsa-miR-6758-5p, hsa-miR-676-5p, hsa-miR-6760-3p, hsa-miR-6765-3p, hsa-miR-6769b-3p, hsa-miR-6770-5p, hsa-miR-6777-5p, hsa-miR-6778-3p, hsa-miR-6780b-3p, hsa-miR-6780b-5p, hsa-miR-6782-3p, hsa-miR-6783-3p, hsa-miR-6783-5p, hsa-miR-6785-5p, hsa-miR-6787-5p, hsa-miR-6790-3p, hsa-miR-6791-5p, hsa-miR-6792-3p, hsa-miR-6792-5p, hsa-miR-6793-3p,
hsa-miR-6794-3p, hsa-miR-6794-5p, hsa-miR-6795-5p, hsa-miR-6797-5p, hsa-miR-6800-3p, hsa-miR-6801-5p, hsa-miR-6803-5p, hsa-miR-6805-5p, hsa-miR-6807-5p, hsa-miR-6808-5p, hsa-miR-6810-5p, hsa-miR-6811-5p, hsa-miR-6813-5p, hsa-miR-6816-5p, hsa-miR-6820-5p, hsa-miR-6821-3p, hsa-miR-6823-5p, hsa-miR-6825-5p, hsa-miR-6826-3p, hsa-miR-6827-3p, hsa-miR-6828-5p, hsa-miR-6829-5p, hsa-miR-6831-5p, hsa-miR-6832-3p, hsa-miR-6832-5p,
hsa-miR-6834-5p, hsa-miR-6835-5p, hsa-miR-6836-5p, hsa-miR-6838-5p, hsa-miR-6840-3p, hsa-miR-6841-3p, hsa-miR-6842-3p, hsa-miR-6842-5p, hsa-miR-6847-5p, hsa-miR-6849-3p, hsa-miR-6851-5p, hsa-miR-6852-5p, hsa-miR-6853-5p, hsa-miR-6856-5p, hsa-miR-6857-3p, hsa-miR-6859-5p, hsa-miR-6860, hsa-miR-6868-3p, hsa-miR-6870-3p, hsa-miR-6870-5p, hsa-miR-6873-5p, hsa-miR-6875-3p, hsa-miR-6875-5p, hsa-miR-6876-5p, hsa-miR-6880-5p,
hsa-miR-6881-5p, hsa-miR-6883-5p, hsa-miR-6885-3p, hsa-miR-6887-5p, hsa-miR-6888-5p, hsa-miR-6889-5p, hsa-miR-6890-3p, hsa-miR-6891-3p, hsa-miR-6893-5p, hsa-miR-6894-3p, hsa-miR-6894-5p, hsa-miR-6895-3p, hsa-miR-6895-5p, hsa-miR-708-5p, hsa-miR-7107-3p, hsa-miR-7107-5p, hsa-miR-7110-5p, hsa-miR-7111-3p, hsa-miR-7111-5p, hsa-miR-7113-3p, hsa-miR-7150, hsa-miR-7152-5p, hsa-miR-7154-3p, hsa-miR-7157-5p, hsa-miR-7161-5p,
hsa-miR-7162-5p, hsa-miR-744-5p, hsa-miR-758-5p, hsa-miR-764, hsa-miR-765, hsa-miR-766-5p, hsa-miR-767-5p, hsa-miR-769-3p, hsa-miR-770-5p, hsa-miR-7703, hsa-miR-7844-5p, hsa-miR-7847-3p, hsa-miR-7850-5p, hsa-miR-8052, hsa-miR-8054, hsa-miR-8058, hsa-miR-8061, hsa-miR-8062, hsa-miR-8063, hsa-miR-8072, hsa-miR-8079, hsa-miR-8081, hsa-miR-8085, hsa-miR-8086, hsa-miR-8485,
hsa-miR-873-5p, hsa-miR-877-3p, hsa-miR-885-3p, hsa-miR-888-3p, hsa-miR-888-5p, hsa-miR-889-5p, hsa-miR-891b, hsa-miR-9-3p, hsa-miR-9-5p, hsa-miR-921, hsa-miR-922, hsa-miR-92a-3p, hsa-miR-92b-3p, hsa-miR-93-5p, hsa-miR-937-5p, hsa-miR-939-3p, hsa-miR-940, hsa-miR-942-3p, hsa-miR-943, hsa-miR-944, hsa-miR-95-5p, hsa-miR-9500, hsa-miR-96-5p, hsa-miR-98-5p
